Organism: Homo sapiens
Source: Harmonizome dataset PFOCR Pathway Figure Associations 2024
Set type: pathway
Association: protein-pathway associations extracted from figures in published literature
Measurement: association by literature curation

Genes (14):
- CASP8 (caspase 8)
- BAX (BCL2 associated X, apoptosis regulator)
- ENDOG (endonuclease G)
- NGF (nerve growth factor)
- ATM (ATM serine/threonine kinase)
- BAD (BCL2 associated agonist of cell death)
- TRADD (TNFRSF1A associated via death domain)
- MYD88 (MYD88 innate immune signal transduction adaptor)
- CASP3 (caspase 3)
- CASP7 (caspase 7)
- BID (BH3 interacting domain death agonist)
- TRAF2 (TNF receptor associated factor 2)
- FADD (Fas associated via death domain)
- FAS (Fas cell surface death receptor)

Set: PMC2787730__F11
TNF- A-inducible genes that were specifically downregulated after DC treatment but not by C95 curcumin: the apoptosis pathway (Pathway Figure Optical Character Recognition, )
Study: PMC2787730
Link: https://pfocr.wikipathways.org/figures/PMC2787730__F11.html
